Relations of Homo sapiens HHEX in MSigDB transcription factor motif sets, through Pathway Commons

HHEX has its expression controlled by ATF2; ATF4; ATP12A; CREB1; DDIT3; EGR1; EGR2; EGR3; ETS2; ETV4; FOXD3; FOXO1; FOXO4; FOXQ1; GATA1; HNF4A; MAX; MECOM; MYB; MYC; MYOD1; NKX2-1; PAX2; PAX4; PBX1.
HHEX has its expression controlled by PPARA; REPIN1; SMAD4; SOX5; SOX9; SP1; SP3; SPI1; STAT1; STAT4; STAT6; VDR.